# Autosomal dominant cutis laxa

Organism: Homo sapiens
Source: Orphanet rare diseases and associated genes

A rare connective tissue disorder characterized by wrinkled, redundant and sagging inelastic skin associated in some cases with internal organ involvement.

Associated genes (3):
- ALDH18A1 (aldehyde dehydrogenase 18 family member A1): disease-causing germline mutation(s), PMID:26320891
- ELN (elastin): disease-causing germline mutation(s), PMID:16085695 PMID:18348261
- FBLN5 (fibulin 5): disease-causing germline mutation(s), PMID:12618961 PMID:20301756

Identifier: ORPHA:90348
Parent terms: is a Cutis laxa
